Gene set: LRRFIP2
Species: Homo sapiens
Database: Harmonizome dataset Pathway Commons Protein-Protein Interactions
Description: leucine rich repeat (in FLII) interacting protein 2.  (NCBI Entrez Gene Database, 9209)
Link: http://www.ncbi.nlm.nih.gov/gene/9209
Set type: interacting protein
Association: protein-protein associations from low-throughput or high-throughput protein-protein interaction data
Measurement: association by data aggregation

Genes (383):
ABLIM1, ABLIM3, ACTC1, ACTG1, ACTG2, ACTN1, ACTN4, ACTR2, ACTR3, ADGRV1, AIMP2, ANXA2, ANXA6, AP1B1, AP2A1, AP2B1, AP2M1, AP2S1, APC, ARHGEF17, ARHGEF2, ARPC1A, ARPC2, ARPC3, ARPC4,
ARPC5, ATAD3A, ATP2A3, ATP5F1A, AXIN1, BACH1, BANF1, BBS9, BCLAF1, BEGAIN, BSG, CAMK2D, CAMSAP2, CAMSAP3, CAPZB, CBLB, CBR1, CCDC77, CCM2L, CCNT1, CD59, CDC14A, CDC42EP1, CDH1, CDK17,
CELF1, CELF2, CEP170, CFL1, CFL2, CFTR, CLASP2, CLINT1, CLTA, CORO1B, CORO1C, CROCC, CSNK1A1, CSNK1D, CSNK1E, CTNNA1, CTNNB1, CTTN, DAB2, DAPK3, DBN1, DDX39B, DDX5, DDX6, DHX9,
DIAPH3, DLD, DLST, DNAJA2, DST, DUT, DVL3, DYNLL1, DYNLL2, EEF1A1, EEF1G, EEF2, EGFR, EIF4A1, EIF4A3, EIF4G2, ELAVL1, ENKD1, EPCAM, EPPK1, EPS8, ERI2, FAM110B, FLII, FLNA,
FLNB, FLOT2, FRG1, FSCN1, FYTTD1, GCN1, GIPC1, GMFB, GNA11, GNAI1, GNAI2, GNAI3, GNAO1, GNB2, GNB4, GORASP1, GRB2, GRIA4, GRWD1, GSK3B, GSN, GSTM1, GSTM3, GSTP1, H1-4,
H2AC19, H2BC9, H3C2, H4C6, HADHB, HAUS1, HAUS2, HAUS3, HAUS4, HAUS5, HAUS6, HAUS7, HAUS8, HCLS1, HERC1, HIRA, HLTF, HMMR, HNRNPA1, HNRNPA2B1, HNRNPF, HNRNPH1, HNRNPH2, HNRNPK, HNRNPU,
HNRNPUL1, HSD17B4, HSP90AA1, HSP90AB1, HSPA1B, HSPA1L, HSPA5, HSPA8, HSPA9, HSPB1, HSPD1, HTRA1, IL1RAPL1, ILF3, IMPDH2, IPO7, IQCB1, IQGAP1, IQGAP3, ITPR3, KIF14, KLHL40, KRT17, KRT18, KRT7,
KRT8, LAGE3, LARS1, LGALS3BP, LGALS4, LIMA1, LMNA, LMO7, LUC7L2, LUZP1, MAGOH, MAP2, MATR3, MPRIP, MS4A5, MSH6, MUC13, MUC2, MYBBP1A, MYD88, MYH10, MYH14, MYH2, MYH9, MYL12A,
MYL6, MYO18A, MYO1A, MYO1B, MYO1C, MYO3B, MYO6, NARF, NEDD1, NEXN, NOL8, NONO, NPM1, NUCLEOLIN, OGT, OTUD4, PABPC1, PAN2, PAWR, PCM1, PCMT1, PCMTD2, PDCD6, PDCD7, PDLIM7,
PHF5A, PHGDH, PIMREG, PKM, PLD2, PLEC, PLEKHA6, PLK1, PLS3, PPIA, PPIH, PPP1CB, PPP1R12A, PPP1R9B, PPP3CA, PPP6R3, PRDX1, PRKDC, PRMT5, PRPF3, PTBP1, PTBP2, PTBP3, PTPN11, PUF60,
PUM1, RACGAP1, RAI14, RALY, RB1CC1, RBBP7, RBM14, RBM4, RBMS1, RCC2, RCN1, REPS1, RNPC3, RPL10, RPL12, RPL18, RPL18A, RPL21, RPL23, RPL23A, RPL24, RPL26, RPL27, RPL27A, RPL3,
RPL30, RPL31, RPL35A, RPL36, RPL4, RPL7, RPLP2, RPS11, RPS13, RPS14, RPS15A, RPS16, RPS18, RPS20, RPS23, RPS25, RPS26, RPS28, RPS3, RPS3A, RPS5, RPS8, RPS9, RRP36, RUVBL1,
RUVBL2, S100A6, SACK1D, SACK1H, SACS, SAFB2, SCIN, SCN3A, SERPINH1, SETX, SF3A1, SF3B1, SF3B2, SH3BGRL2, SHC1, SHMT2, SLC25A3, SLC25A4, SMARCA5, SMU1, SNRNP48, SNRPD2, SNX9, SORL1, SOS1,
SPECC1, SPECC1L, SPTAN1, SPTBN1, SRP14, SRP9, SRRM1, SRSF10, SSBP1, STIP1, SUGP2, SUPT16H, SVIL, SYNPO, TACC2, TAF15, TAOK2, TARDBP, TCF20, TENT4A, TEX15, THRAP3, TMED2, TMED4, TMED7,
TMEM33, TMOD3, TMTC2, TPM1, TPM2, TPM3, TRIM21, TRIM28, TRIM33, TUBA1B, TUBA4A, TUBB, TUBB3, TUBB4B, TUFM, UACA, UBB, UBC, UBD, UGDH, UNC45A, UPF1, VAV2, VAV3, VIPAS39,
VPS33B, WDR1, XIRP1, XPC, XRCC5, XRCC6, YWHAH, ZMAT5
